SIN3A_PFSK-1_hg19_2 (part 3 of 3)
Homo sapiens, Harmonizome dataset ENCODE Transcription Factor Binding Site Profiles

Set type: transcription factor binding site profile
Association: gene-transcription factor binding site profile associations by binding of transcription factor near transcription start site of gene in cell line
Measurement: transcription factor DNA-binding by ChIP-seq

Genes, continued:
CPT1A, PITPNC1, OTUD6B, TRMT112, ZFC3H1, SLC2A4, NOP9, RAP2B, KIAA1958, ADK, MIR212, AGK, URB1-DT, FDPS, MRPL35, TRIM35, CAPRIN1, MADD, NRK, COX19, ATG2A, RBBP9, RTN2, SMYD5, MSH4,
DDX39A, PRKRA, POP7, SUPT4H1, DHX9, RCCD1, FBXO33, PGAP2, TGFB1, ITPKC, MANBA, DNAJC30, RECQL5, MRPL4, CTXN2, PRMT7, AFG2A, LOC389247, PRTG, RABGAP1L, NRAS, SPNS1, KPNA2, NFATC1, H2AZ2,
SIDT2, ARHGEF15, EMC7, CDK2, BSN-DT, CFAP184, TPST2, MARCHF11, METTL21A, TTC5, LRP8, PRPSAP2, NCKAP5L, FBXL2, LOC100506469, RUNDC1, WDR75, HERC3, ACAA2, MED22, EPC1, MTHFS, SS18, IQCE, SERTAD2,
RABL2B, NUDT15, ZNF623, UBXN7, AHI1, SLC35B3, PIGW, PLXNB2, SHKBP1, MYO1B, MIDN, AQP3, GNL3, TIGAR, MRPS18A, FNDC8, CLPTM1, ADAT1, IL4R, C8orf58, KIF11, RRAGC, TXN, HYCC1, RIBC1,
MIR4505, DDX47, YWHAZ, MOV10, DYM, GYS1, ADSS2, NFX1, ERP29, SNRPG, CNNM2, RABL3, FLNB, LNP1, LYRM4, CWC25, TTK, BROX, RSPH1, NLE1, ALKBH4, EGR1, ZBTB5, PHLDB1, STK40,
GOLT1B, SMG7, ZSCAN22, NR2C2AP, TENT2, ELP1, RABIF, TNR, C9orf163, KMT2A, CPSF1, TTC23, PANX1, YIPF5, ZNF579, SPSB2, CD68, SAFB, PCSK4, ATXN1, ELOVL5, RNF44, CDC25C, GJC1, ATRIP,
CCP110, ATAD1, MIR21, EIF1, PIM2, GRB2, COMMD5, POLR2L, MIR760, RPL36, NOL10, SMC3, MAPK1, TMEM209, DNAI4, FAAP100, SECISBP2, HACL2, NFIC, GXYLT1, PARP2, GFER, RLF, ZNF426, HCCS,
HEXIM2, MAP4K1, PIP4K2C, KCNAB2, CCDC43, TRIM8, PRPF6, GOLGA3, MRPS14, SCAND2P, F2RL1, GBX2, WASHC4, FANCE, NHLRC2, MIR199A2, CHD2, POFUT2, TDP2, TADA2A, CKS1B, TMEM41B, NUP88, DAD1, CACYBP,
HMBOX1, RTCA, GYPC, ZMYM1, COX16, ABHD17A, ATOSB, PYGB, TFAM, SNX21, CACTIN, HNRNPA3, NKAPP1, DNAL4, MIR130B, ANGPT2, ARL6IP6, HMGB2, ATP1A1, YME1L1, PHF12, LOC100128164, IPPK, MRTO4, PPIL6,
ARMC6, NDUFA13, CAB39, HMGXB4, PXMP2, LIMK1, CLP1, NECAP2, GPRIN1, MIR99B, MIR4740, ELP5, ZNF546, KHDRBS3, AKAP11, IMP4, SLC25A46, MXRA7, FOXO3, ATR, HSCB, KCTD5, FAM120AOS, DNAAF8, ERGIC1,
NCOA4, TSEN15, GRAMD2A, FASTKD2, RFX5, SPRY2, HEATR5A, MFAP3, CRADD, LMBRD1, DKKL1, SIX5, FADS1, NSG2, PAXBP1, NME7, CEP350, H3C10, ING2, MIA3, JUND, EHD3, BORCS6, TTC12, TMA16,
ARID4A, DCAF4, DHX8, EP400P1, GTSE1, NSFL1C, ORC3, C19orf73, CHMP1B, LRATD2, ACTR6, LGR4, CAMTA2, KIFAP3, MIS12, GTPBP4, CDCA2, NEAT1, GATD3, NDC1, SLC3A2, RALB, CPLX2, WHAMM, SDHD,
ALX1, FLVCR1, KRI1, CCNB1IP1, GNL3L, NUP153, CCT6A2P, FXR2, RPL10A, PDCD2L, NRSN1, ZNF90, DONSON, SNORD24, GOLGA7, RRP8, CHD1L, RRM2, AGFG2, MIR661, DLEU1, ACADVL, PET100, FOXJ3, SCARNA17,
CPNE1, PBX1, HES1, IMMP1L, EYA3, ACOT8, ATF1, OGG1, MYLIP, KLF9, TNFAIP1, ENTPD7, SNORD61, SNORD80, ARRDC4, MIR3692, SNHG32, SBF2, TOM1, TP53INP2, FAM8A1, UBE2J1, ECSIT, CLPTM1L, ZNF543,
ESPL1, PTMA, USP49, KLHL12, BCAP29, FGF2, SLC35E1, SLU7, DDX3Y, GMCL1, ATF5, OTUD1, SCD, ARL5B, MAP4K2, MIR4674, SLC7A5P1, HAUS8, FTSJ1, ASCC3, MIR3153, CCNI, PTPN11, CHST3, XTBD1,
GRM1, HNRNPD, CDC14A, RPL34, CNKSR3, SIAH1, SNIP1, PSAT1, COQ8A, HILPDA, RABL2A, H4C5, CRK, NUP107, RPP40, SHC4, GLRX, PALS1, GNG4, LONP1, PARP4, TBC1D13, C5orf24, TLE3, HMGA1,
MED13, PWP1, FSD1L, MEAF6, CMPK1, MRPS23, FASTKD1, NACA, LINC00240, FAM219B, RSL1D1, HEXD, CALM1, ERCC6L2-AS1, PRCP, WDR3, LENG8, C2orf76, TMEM231, ALAD, NFATC2, ZNF529, RBM14, PLK1, USP3,
MAML3, IFT70A, DPP3, MRPS28, DOCK7, AGBL5, POLD1, UACA, RCL1, RRAS, SGTB, NSMCE4A, GSTP1, SEPTIN6, ZC3H18, PAICS, CITED2, NUP133, RAB39A, ARID1A, KDM4A, TFPI, CCNG2, RBM12B-AS1, MIR4258,
TAF11, WDR11, DENND4B, PNN, GABARAP, ATOSA, TUBD1, GON4L, S1PR2, SLC22A4, CHTF18, TLCD1, USP35, SAXO2, MIR132, SUCLG1, TAS1R1, GAS2L1, ZNFX1, TM7SF3, MPC2, ZNF276, CD46, IREB2, KDM6B,
ALKBH5, RND3, RAB4B, ABCC10, SLC25A33, RPP30, BCAS2, ILRUN, CDR2L, RNF121, CLHC1, PRPF31, KIFC2, KNTC1, ACOT7, CC2D1B, PDE4A, TASOR2, RBM6, DPYSL3, UBALD1, UBL3, PLAUR, CLASRP, SNORD25,
NOP16, SMARCD1, TEX2, SBDSP1, TJP1, TFB2M, SEC16A, ZNHIT1, OGDHL, ZNF25, MIR4749, EPB41L4B, MED26, TMEM129, C2CD3, MIR3188, CFL1, HPD, RTL10, CLN6, CNPPD1, MIR4426, LOC100289495, PIP5KL1, NOPCHAP1,
CLCN6, AKIRIN2, TMED9, SHBG, ODAD1, FBXO31, CREBZF, SNORA9, IGFLR1, LOC100507250, DHRS1, ZGPAT, ELOC, DPH1, KIF1B, H2AC20, NAGK, DCUN1D5, MON1B, ARHGDIA, SFPQ, TFAP4, TMEM63B, TCEANC2, ZNF345,
SLC75A1, IGF2BP2-AS1, RNF216, MYH9, STAT1, ZBTB37, RFESD, GMNN, HDGF, ACSF2, LHPP, GDPGP1, CEP57, PRDM10-DT, ICOSLG, PTTG1IP, FAM76B, TAX1BP3, PYY, SLC35F5, AFAP1, GNS, SELENOI, SNHG15, TTI1,
PSMD6, CAND1, RASL11B, NHP2, NOP58, ZNF225, DDB1, LMF2, CCDC92, ADAM10, RPL7, CSTF3, TGS1, HSPB9, RFC5, POLB, SEC24B, QARS, TRAPPC2B, EPM2AIP1, IQGAP1, VASN, SLC11A2, ERV3-1, LSM14A,
GRSF1, PGBD1, MAPK10, ERBB3, REPIN1, TMED10, RIOX2, TMEM203, WDR45B, CSRNP1, SESTD1, CCDC124, ARIH2, PHLDA1, MTHFR, SORBS1, RUVBL2, PKIG, POPDC3, ADISSP, IMP3, S100A1, LYPLA2, TNRC18, EBPL,
TPD52L2, AKIP1, SMAD1, DRG1, PPIH, ACVR2B, HNRNPU, DCDC1, MTAP, WDR4, NUP93, RAD18, SNORD43, SNORD95, PPIL4, ATAD3B, TAF4B, PSMA2, NR1D1, DAAM1, FASN, NIT1, TBC1D19, IFFO1, CTTNBP2NL,
EIF4A3, FCGR2A, ZNF24, CCNYL1, METTL16, DERA, DNAJB9, PSMD9, NCBP1, SLC25A11, SNX25, PARN, SIK1, SNRPD3, ZSWIM4, GOLGB1, FAAP24, RAB8B, SP2, MDH1, MARCHF5, HDAC7, GAN, TNPO1, RNF141,
ANKEF1, TTC27, P4HB, C11ORF48, TWSG1, C1orf35, POLD3, ATP5MG, MAP2K2, RPGR, MIR3199-1, PEX3, KCNH4, IQCK, SPATA2L, TEPSIN, GID4, LPCAT4, SGSM3, HSP90AB1, NKAPD1, PSMC3IP, CCT2, MRPL27, NEUROD4,
MRPL34, IFT52, DDI2, CREB3L4, SMARCD2, COG5, ARFGAP3, SEZ6, SLC25A14, FEZ2, DCTN5, BET1L, WDR73, PMS2P4, ZNF815P, PAQR4, PCM1, LDLR, TIGD3, PNPO, GLUD1, SINHCAF, SPP1, GTF2H3, MORC3,
STRA13, PEX19, TMX2-CTNND1, LRRC41, SLF1, GPR78, CFAP97, ZKSCAN1, PCOTH, TRIM23, PSMA5, SPEN, SMC6, POLR1B, CEP250, FEM1C, CSNK1G1, PPP3R1, SLC25A13, MAP1LC3B, TMEM183A, DPYD, MIR3199-2, LOC100131496, VRK3,
CAPN5, EFEMP1, UNC45A, THG1L, FAM13B, LOC401052, AP3M2, SEC63, CPEB2, KLF6, MTMR9, GMEB2, GABRG2, GASK1B, DDX55, CHCHD7, ATAD3A, EID2, CELF6, POLR1G, NFE2L1, TMEM259, PRDX6, INKA2, SLC15A4,
GCN1, TYMS, CCT6A, TAF8, PRDX1, MAP3K14, ZCCHC7, NDUFC2, EFCAB7, CDK12, TSC22D3, CEP57L1, PIH1D1, LHFPL2, SNX17, MIR3651, FAM131A, FKBP9, SYNCRIP, GUCD1, LUZP1, BICRA, ERO1B, MIR2861, SNORD29,
CCDC97, TMCO1, SBNO2, MIR4279, ZDHHC3, MRM3, SPECC1L, AKR1A1, LOC344967, SMPD2, CPSF7, SETD1B, DDIT3, TIGD5, NOC2L, TIPRL, DIABLO, CENPC, MACO1, MPC1, ABHD12, YBX3, CLDN7, FZR1, CCAR2,
HSPA13, LINC01547, SNORD59A, SLC38A10, CDK17, MCRIP2, AP2A2, GCLM, RASSF3, DIS3L, RNF38, CARD10, DHODH, CEBPB, AARSD1, DDX31, MARS1, TRIB2, TBCE, ZFAND2B, TOR1AIP1, CIRSR, GUSB, BLTP2, TAOK2,
ST3GAL5, ZNF326, WDR5B, CEBPZ, ZNF789, DNAAF11, COTL1, HDIP1, DSCC1, PKN1, C22orf46P, PPAT, ELK1, UBXN6, CUL2, MAP3K3, MAPK11, NCOA5, LRR1, PUF60, ELP3, CPLANE2, ZNF79, CUL5, RANBP10,
CHRAC1, BCKDHA, PRC1, INCENP, SIKE1, ZNF850, RBM18, EIF3B, LOC100130451, GPAA1, TMOD3, TMEM216, IFI16, TOR1A, G3BP1, STK17A, SPDL1, CCDC146, GNPNAT1, NDUFS7, DCAF11, LINC00339, RICTOR, PITHD1, CXXC1,
ILK, GOLGA2, CDC50A, GINM1, RPS20, SIGMAR1, EIF5, POMT1, MRPS6, RSBN1, ABI2, TP53RK, IGF2-AS, NUFIP2, MIR4703, PTBP3, ZNF473, DNAAF10, IRS2, RHBDD1, CSTF2T, KXD1, ZZZ3, RAB4B-EGLN2, LINC00114,
SIRT7, ETF1, PFN1, CLCN7, ABCD1, SART3, PMPCA, ZNF513, FLCN, ARID2, FAHD1, CLBA1, CSNK1G2, CDK2AP2, EEF1E1-BLOC1S5, SPC25, DXO, EIF4ENIF1, RDH10, METTL1, ARL4A, ADARB1, PRRT2, EMC1, FBXO11,
TTF1, PTK2, MIR4733, DYNC1I2, SAMD4B, ADO, LOC100126784, FOXRED1, TUBB6, RPL39, CNOT10, NCOA7, DCLRE1B, DLGAP5, ZNF33B, CETN4P, CDC20, WDR37, TAF1A, MTFR1, HBP1, PROX1, SNAPC4, TMEM97, DCAF13,
PDP1, TUBE1, CDCA8, POLR2A, MAST1, KRAS, SRA1, SLC6A9, TRAPPC2, TMEM131, MAP1LC3C, TRNAU1AP, MCTS1, RGS5, PRPF3, HSPA14, HADHB, FANCD2, MCPH1, CTSC, HMBS, EIF5B, MRPS2, CCT5, HNRNPA2B1,
SHCBP1, CMSS1, CCDC47, MIR4714, RAB24, KCTD9, TSLIG3B, CTIF, KIAA1586, RAB5B, NIFK, STIP1, GABARAPL2, SMAD3, ODF2, ABCB10, ZCCHC2, SLC13A2, TNIK, HERC4, GIT1, JPT2, ELL, SOCS1, DRC2,
MAZ, EIF3J, DCAF16, RCAN1, CES2, FYRD1, SLTM, TRIM62, OSR2, MKLN1, EIF4B, LOC283922, LOC100506083, SRP9, RMDN3, TBC1D31, SEPTIN7, GARRE1, RUNDC3A, PPP1R7, CEP44, PRKAA1, LARS1, PCNX3, TIMM13,
STAT2, BCL6, LOC100130950, NUP37, ERGIC2, CDR2, IGF2BP3, NSMCE2, ASB1, GDAP1, LARS2, IGF1R, TRMU, MERTK, CHD1, OGDH, FNBP1, BCAS3, DDX5, KMT2E, TPX2, RARS2, MXD3, SOS1, SLC39A10,
AURKAIP1, UBB, PKIB, LLPH, ZNF584, TMEM33, SLX9, TOP1, MFN1, RBL1, HDDC2, SLC16A1, RAB11FIP2, GTF2H1, ZDHHC14, HDAC2, CIAO1, PRKDC, PWP2, AACS, HNRNPM, ATOX1, RHBDF1, OSGIN1, RBFOX2,
THAP5, RAVER1, SETD9, LRSAM1, DNAJC27-AS1, CBX5, LOC100506844, TAF5L, XXYLT1, VCAN, PPIA, RPL38, PI4K2A, C6orf120, RTTN, TRIM24, CLK2, BLOC1S1-RDH5, FANCM, RNF122, CILK1, ATXN2, DNAJC25, DBF4, MRPS21,
NPPB, SSR2, CPEB3, DNM2, USP34, YBEY, SLC35G2, GATA3, RPSA, CCNE2, EXOC6B, WDR12, TOMM40, WWC2-AS2, PNISR, TIGD2, MRPL12, SLC7A6OS, BSX, CSKMT, DBR1, CATSPERD, CCDC82, TSTD2, RASSF8,
TMEM132C, RPS6KB1, ATP6V1B2, RGS9BP, MRPL43, CDC42EP5, NAP1L4, ABTB1, IGF2R, MAP1S, SLITRK1, SLC50A1, DACH1, ELOVL1, EIF2AK4, CASP3, BLOC1S2, WDR81, IRX2, GEMIN8, CNRIP1, TRIM44, PLPP3, DHRS7B, BAMBI,
TUBGCP6, ATP6V0B, HSPB1, DRC9, CNOT6L, CCDC126, MIR1227, NARF, DDX21, ATXN7L3B, HACD3, TXNRD1, DIP2C, RHOB, FAM229B, ZFYVE1, TWF2, C1orf198, MYC, POLD4, SUZ12P1, THRA, ZHX1, PLOD2, MAD2L1,
GALNT7, MTG2, HCRTR2, MOK, FBXW7, PSAP, UBE2F, FAN1, SPEF2, STT3A, PCNP, VPS9D1, PUS10, SSBP3, SNORD74, DUSP3, CCDC85C, IQCH, WASF2, ITGA5, FLII, LOC100287015, LOC100505549, CDC42EP2, RRM1,
TATDN3, C4orf46, HEBP2, BAG1, TLN1, SAFB2, MBD1, SOCS6, COX7A2, MARCHF8, SNORD32A, MIR4678, RPL22L1, SCG3, AXL, MIR449C, CASC2, CTNNAL1, NUFIP1, NR4A3, RPS19, FAM114A2, SLFN5, STK36, TMEM128,
IFNAR1, SP100, UBTF, SPATS2L, CORO1C, ESYT1, HTR5A, KANSL2, NUP35, TMEM234, KANSL1L, UBE3D, DDX6, ERCC5, RRP1B, SOX4, GYG1, OSGEP, PGAP1, KRABD5, SLC6A15, BUB1, PRMT2, EMC2, PIP4K2B,
CD164, APTX, CLCC1, YIF1A, SRPK2, LEPR, YIPF4, SSBP2, PPRC1, RGS14, CERT1, TMEM214, WASL, IQGAP2, NCKAP5, LOH12CR2, EME1, C8orf44, FGD6, DOP1A, CEBPD, SKA3, ARHGAP5, SLC39A8, STK16,
SNORA52, GDPD4, LRRC59, SRSF11, MIR3154, OLFM3, CNP, TMEM258, POLR3C, FAM24A, RPH3A, USP39, CAPN15, PNPLA2, FBXO48, PIK3C3, CHMP5, CEP41, DNAJC9, SNTB2, MRPL15, MIRLET7BHG, EEF1B2, ISCA1, CISD2,
ETS2, LOC284648, KATNB1, HELB, SVOP, KDM2B, CERS2, CTDSPL2, SNORD12C, NUDT2, BTD, SLC35A3, CENPT, RPS5, ROPN1L, MVP, ACACA, YTHDF3, CINP, CROCC, CHAC1, CCNE1, KANSL3, MDFIC, MIR19A,
MIR4462, HJURP, CDC42EP3, CPLX3, SLC26A2, TXNDC17, POLR1D, HEY1, LIG3, SNRPC, ZNF770, SMAD5, TMPO, APMAP, FLVCR1-DT, HERPUD2, ODAD4, MRPL24, RANBP2, EMSY, MIR484, MDM4, NIPA1, DNAJC17, USP16,
APBA3, RNMT, CALCRL, KLF7, GORASP2, BRD9, RAD21-AS1, ZNF324B, BIRC2, MYL12A, FKBP7, BOC, ALG8, PAK1IP1, MXD1, ASPH, VPS13B, TLNRD1, WDR82, CTXN1, NFAT5, INSIG1, MICOS10-NBL1, MDH2, ATXN1L,
ZWILCH, PGM2L1, HEXA-AS1, CEP15, ATF6, COX20, NR1H2, SYF2, CIAO2B, HUS1, CEP126, SYVN1, AUP1, ABT1, STX5, ARHGDIB, SPPL2A, GLCCI1, BTF3L4, MSANTD4, ANKMY2, RAD51C, CNTNAP2, DISP2, LMNB1,
FIS1, PCBD2, MAN2C1, SNX1, MAT2B, ILF3, SETX, SKA2, CENPQ, TNFRSF12A, YWHAG, SHPK, GOLIM4, CRKL, LOC100288069, LINC00273, PFAS, CCPG1, SEPHS2, CIP2A, MXD4, RAB40C, NFIL3, CXXC4, CEP63,
TELO2, CDK4, PKN2, CBLL1, DGCR8, SENP5, ANGEL1, ZNF669, SSRP1, MED1, ZNF576, MRPL54, CLPP, HSD17B12, RPL21P28, RBMX, AMER1, TSFM, EPHA10, ARHGEF39, TICRR, KCTD16, DCAF7, LOC644656, TIMM29,
SSU72, SMC4, HNRNPH2, PTGES2, ETNK1, LRRC45, NDUFAF5, RNF138, HINT1, HADH, E2F2, PPP1R21, ARHGEF12, NOL9, BTN2A1, DPY19L3, KDM1A, SOX2, NBR1, PSMA1, TBC1D9, EHBP1L1, ZBTB2, MDH1B, ITFG1,
DHTKD1, NFKBID, SLC30A7, C11orf91, PPP6R3, ZKSCAN3, CHST12, CBY1, FOSB, AFMID, THUMPD3, STX16, CLASP2, RBM45, MARCHF4, ZNF697, ELK3, TRPM7, MKI67, LOC100133315, CREB3, CHCHD4, LOC100507373, MRE11, TOLLIP,
URB1, UBLCP1, TMEM134, CCT7, CCDC34, BABAM1, MRPL37, ACOT13, VAPA, SERINC3, BACE1, MIR3649, CKS2, LOC100128531, RAD51, XKR7, DDX10, FRG1, ZNF767P, INTS8, EIF2B3, KLHL21, PSMB1, SMAP2, HIBADH,
HLTF, MTCH1, THOP1, ABCA1, RO60, CCDC78, TRPV2, ZC3H10, SNORA6, ERRFI1, EIF3H, HSPE1, PJA1, D2HGDH, POC5, ATXN7L3, HMGCL, XKR9, USP24, C9orf78, RSAD1, RTF1, E4F1, SUMO3, BORCS7,
ZNF724, PPME1, CRY2, SPTSSA, FOXP2, TIMM9, LAMTOR2, MINDY2, ZNF613, ZBTB4, SCO1, PPP4R2, EBF1, COG1, FGF18, ID3, TMEM50B, ZNF826P, MBNL1, RGS2, SLC30A5, KRR1, SEC24B-AS1, GSS, PLEKHA5,
DISC1, TIMM8B, ANP32A, ZNF195, ATF3, NUP85, CASTOR1, REEP5, INTU, TLE1, F2RL2, CDIPT, MRTFA, LAPTM4B, PSMA7, LRRC73, RNU12, B3GALNT2, KDM8, TAF3, PLRG1, TRPS1, WDR47, ARSJ, SEH1L,
RSL24D1, CDK5RAP1, POLR3B, TRAPPC10, SLC9D1, EEF1D, H2BC5, MAMLD1, SNORD76, TRPM4, JAM3, ISG15, VTA1, PLEKHA8P1, TNFRSF10B, TENM4, YWHAQ, FAM167B, QSOX2, PPIG, DPH2, PPP1R9B, MATCAP2, GINS1, PLPP1,
TACC3, GAB2, MBLAC1, VPS13C, CCNL1, ACTMAP, ZNF768, DDX54, ORAI2, DUSP4, TNKS, TMEM88, BMP5, SLC39A11, DBP, SPCS3, GTF2E2, CEP164, MAN2A1, MAN2B2, CLASP1, TXNL4A, RUFY2, PCDH18, MED15,
RBM7, TMEM126A, RSU1, NBAS, PPP1CA, UBTD2, NCOA3, SFT2D1, EXOSC6, GPATCH11, POLR2I, SKP1, BRAT1, GGNBP2, CENPP, ZNF573, CALM2, SRRD, MINPP1, IST1, CYP20A1, EFCAB11, PPP2CB, ATXN7L2, ZNF165,
FGFR1, HSPH1, PGM2, NPAS4, BUB1B, SLC61A1, ANK1, TOMM22, RABEP1, STX16-NPEPL1, SAMTOR, VAMP3, BRIX1, SPCS1, CSAD, SELENOT, PIAS1, CEP120, TCEA1, GPKOW, ZNF667, WDR27, MYL6B, RBM15, UBAC2-AS1,
MORN4, CIAO2A, DALRD3, ZNF510, RPIA, LAMP2, DNAJC25-GNG10, PIAS3, SAT1, PCGF2, JPX, INSM2, NRIP1, RESF1, DPY30, DDX20, NUMA1, ZNF84, ADSL, THAP12, FKBP1A, LOC728752, CDC37, HNRNPUL2-BSCL2, ZNF235,
SRRM3, ZNF594, CBX1, TPT1, CDC7, ZC3H3, NBPF1, C12orf43, CDCA4, BUD13, SNX19, EIF1AX, ZNF761, RADX, PHGDH, USP2, SCARNA13, RBM34, ANKRD49, GLI4, GTF3C4, SRD5A1, ZEB2, CCN2, H4C11,
PARP6, STK4, NKIRAS2, ZNF549, ACIN1, ASCC2, PARPBP, TMEM160, RASA1, LNX2, PIM3, NHSL1-AS1, TUBB4B, LRIG3, LPXN, PPP1R14B, ANO8, NET1, AKAP8, VPS25, VTI1A, SNAP23, AIFM1, SSNA1, NF1,
CSTB, SDCBP, NDUFAF2, TMEM147, LRRC8D, MINDY3, EIF1AD, DHX15, CLTC, ERLIN2, RAB22A, EIF4A1, USP32, ZNF503-AS1, TXNDC16, TRIQK, UBA52, FLRT2, ALG9, PDCD11, DRD2, ERBIN, GALK2, NOD1, LSG1,
H4C2, DDX59, RELL2, GPATCH2, C21orf58, KLHL24, H3-3A, TBP, NHERF2, MED25, SOCS2, SYDE2, UHMK1, POU3F3, UBN1, TPRG1L, NUP50, EFNA1, ZNF521, RPL13, NOTCH2NLA, AAGAB, PLS3, FAM174A, ZNF76,
FANCI, SMYD3, ACOX1, GLA, OGA, MCM3AP-AS1, UBE2G2, RNF185, STRADA, MOB3A, CCND3, RELCH, MIR3913-1, DOCK4, DUSP12, COPS2, DSTYK, ZEB1-AS1, KIZ, BICDL1, ATG12, VAMP4, NR1H3, MIMS1, MALAT1,
LIN52, TRIB3, IKBKE, RHEB, MIR3648-1, SLC52A2, BORA, SLC39A9, MIR3190, EIF2S3, RBM19, ZNF608, URGCP-MRPS24, ZBTB18, DDX49, RBBP6, CRYZL1, KRT18, PUS7L, SEMA3E, MIR100HG, GLRA1, KCTD3, EPS15, WDR31,
TFRC, PBLD, SNHG29, LIN37, NIPBL, VCPIP1, PHF5A, TRIP4, H2AC4, PDZD11, CNDP2, TRAPPC13, ACAT1, LOC100507346, MORN5, ACD, SYNJ2BP-COX16, CIRBP, AKT1S1, DPP10, TMEM60, COL5A3, SCAF11, TTC28-AS1, USP22,
ARL14EP, ATAD2B, NADSYN1, KPNA6, ZNF91, DUSP10, TRIM33, KANK2, LOC728175, MIR3191, ARHGEF1, PLCD4, STMN1, PAWR, CEP170, SNX29, XRCC1, NOLC1, MAPK14, ANXA2R, TSNAX-DISC1, NUDT21, TSHZ1, PMF1, ANKRA2,
ZKSCAN8, TMBIM4, PIF1, NAMPT, ST3GAL1, WDFY1, KCNE4, ZNF22-AS1, AARS2, WDR55, TCAF1, GREB1L, WASHC2C, ZRANB3, PUS1, HARBI1, LOC440600, C6orf89, SELENOF, FAM227B, SLC20A1, AGTRAP, GGA1, ENTPD4, AP4M1,
HNRNPR, TBC1D17, YTHDF2, YY1AP1, ADGRE5, SLC25A20, ZNF92, SNORA48, SERINC5, TTLL11, PPP2R2A, SEC22C, HNRNPAB, MRPS7, ZNF777, JMJD7-PLA2G4B, PIM1, TRMT10C, TMEM138, E2F6, STARD3NL, PRKCA, STK25, HMGN4, RBM14-RBM4,
CCDC66, MIR2682, VWA8, ACBD3, SLC12A9, HDHD2, GPR137, ABHD17B, NCAM2, LAMA5, RNGTT, EMC6, RMC1, NOM1, CD276, SNORA80B, NXT1, OSBPL7, GCDH, ZNF251, HNRNPUL1, FPGS, CUL7, GTPBP10, LRRFIP2,
MIR759, MOSPD1, G6PC3, PIMREG, RAB4A, RASA2, THAP7-AS1, GTF2A1, MSL2, ECE2, COQ8B, MBTPS2, BZW1, SEZ6L2, TRAK2, EEF1A1, XRN2, COPS4, DRG2, ENDOV, SNORD36C, TMED5, IRF2BPL, FIP1L1, TGDS,
KLHL7, PTRHD1, WAPL, UBE2D1, H2AC25, IKBKB, FMO4, HIVEP1, ACO2, PFKP, MND1, SLC2A13, SYNJ2BP, TBC1D8, PRRG1, FARP2, TMEM120A, CD2BP2, MTERF3, DCAF6, FRMD8, SMIM14, MIR638, VIRMA, PPM1D,
SPAG9, GPAT4, ACTN3, FOXJ1, EED, TET2, RETREG3, LRFN4, MIR4781, RASA3, STK3, MIR1292, SPTAN1, RPL23AP7, VCL, BMF, CDT1, TMTC3, POLR2C, DIS3, RAD54L, MIR378D2, DRAP1, KIF5B, AIRIM,
RNF166, HCFC2, SNORD52, DNAJC11, C8orf33, KLF12, CHIC2, UBE2I, SGO2, C1orf122, YIPF3, SCAMP2, SMARCAD1, SNORD81, MFSD2A, YARS2, EIF3I, RGMB, KRIT1, TIMM50, TOP1MT, CAD, COG4, ANKRD26, SEC14L5,
DIDO1, SLC39A1, BHLHE40, CNOT12, ZFTA, DNAJB1, CDC34, BSG, TOMM20, ID2, ARHGAP5-AS1, S100A11, CCDC15, BCL2L11, HGS, MATCAP1, ECH1, PXT1, HPS4, PRPF4, MSRB1, CARTPT, SERTAD1, BLOC1S5-TXNDC5, PLSCR1,
SNHG10, ZBTB24, ZNF830, EXOSC7, POGZ, KIAA0319L, SHC2, TAMM41, LYSMD2, KIF23, AAMDC, H3C1, IL12A, CDK10, PKM, GMPPA, LINC02880, ARL16, LOC100134368, DGAT1, WBP1, CTHRC1, UGGT1, CTDSP1, SARS2,
BORCS7-ASMT, LCORL, RPS28, CNBP, MAP4K4, MAD1L1, RPP38, SORBS3, LOC100129046, CDK19, AMZ2, PIK3R4, TBK1, SNRNP48, MINDY4, LOC100130987, ZNF512B, ERN1, PRIMPOL, SMIM13, NSUN6, RPS27A, SRSF7, SLC2A4RG, ADAMTS6,
SLC35A5, NCLN, SORCS1, PAPOLG, RSPH3, HCG11, ZFYVE19, EFCAB14, CHCHD6, LZIC, CD99P1, SIRAL1, LONP2, FOXK2, CENPM, TFB1M, BBS12, MIR3684, ETFDH, LEPROT, MPHOSPH8, GOT2, ZNHIT6, PTPN1, GPX1,
TAB3, MGAT1, PSME4
